# 1-phosphatidylinositol-3-phosphate 4-kinase activity

Organism: Candida parapsilosis CDC317
Source: Gene Ontology annotations
Aspect: molecular function
Evidence codes: IEA electronic annotation

Catalysis of the reaction: a 1-phosphatidyl-1D-myo-inositol 3-phosphate + ATP = a 1-phosphatidyl-1D-myo-inositol 3,4-bisphosphate + ADP + H+.

Genes annotated directly (1):
- MSS4 (1-phosphatidylinositol-4-phosphate 5-kinase): enables, IEA

Identifier: GO:0052811
Synonyms: phosphatidylinositol 3-phosphate 4-kinase activity
Parent terms: is a phosphatidylinositol kinase activity
